GOBP_PIGMENT_METABOLIC_PROCESS
Homo sapiens, MSigDB 2026.2.Hs, GO biological process

pigment metabolic process

Exact source: GO:0042440

Members (81):
COX10, UGT1A4, ALAS2, SRRD, SLCO2B1, CPOX, TRPC1, TMEM14C, TSPO, HMOX1, SLCO1B3-SLCO1B7, OCA2, SLCO1B7, RAPGEF2, DCT, PMEL, SLC25A38, APPL1, GIPC1, SLCO1B1, ASIP, FXN, HPX, UGT1A3, POMC,
SLC46A1, GSTA1, ALAD, UGT1A5, ABCB10, LCT, FECH, ZEB2, TMEM14B, CDH3, MIMS2, UGT1A6, BDH2, MGRN1, HMOX2, TMEM14DP, ATP7A, ABCC2, TYRP1, SLC45A2, ABCB6, BLVRB, RAB38, UROS, SLC6A9,
ABCB7, UROD, UGT1A1, UGT1A7, FABP1, HMBS, RPE65, AMBP, ATP5IF1, ALAS1, WNT5A, PPOX, SLCO1B3, CITED1, UGT1A9, ALB, UGT1A8, PGRMC1, ABCC1, OPN3, MC1R, COX15, MFSD12, TYR, BLVRA,
FLVCR1, NFE2L1, UGT1A10, TMEM14EP, GPR143, CTNS
